GO term: protein localization to Golgi apparatus
Species: Canis lupus familiaris
Database: Gene Ontology annotations
Description: A process in which a protein is transported to, or maintained in, a location within the Golgi apparatus.
Identifier: GO:0034067
Synonyms: protein localisation in Golgi apparatus; protein localization in Golgi apparatus
Parent terms: is a protein localization to organelle
Child terms with annotated genes: protein retention in Golgi apparatus (4); protein localization to ERGIC (1); protein localization to Golgi membrane (5)
Aspect: biological process
Evidence codes: IBA biological aspect of ancestor; IEA electronic annotation

Genes annotated directly (2):
- OPTN (optineurin): involved in, IBA; IEA
- ARFRP1 (ADP ribosylation factor related protein 1): involved in, IBA; IEA

Genes annotated directly: involved in, IEA (12):
- RAB33B (RAB33B, member RAS oncogene family)
- BICD2 (BICD cargo adaptor 2)
- GAK (cyclin G associated kinase)
- COG7 (component of oligomeric golgi complex 7)
- SYS1 (SYS1 golgi trafficking protein)
- PAQR3 (progestin and adipoQ receptor family member 3)
- SORL1 (sortilin related receptor 1)
- ARL1 (ADP ribosylation factor like GTPase 1)
- RAB6A (RAB6A, member RAS oncogene family)
- SRPRB (SRP receptor subunit beta)
- OBSL1 (obscurin like cytoskeletal adaptor 1)
- RIPOR1 (RHO family interacting cell polarization regulator 1)

Further genes annotated to more specific terms (7):
TMED10, VPS13A, ARL5C, ARL5B, RAB6B, ARL5A, VPS13C
